# liver disease

Organism: Homo sapiens
Source: Rat Genome Database disease ontology annotations
Further genes annotated only to more specific terms: 6654
Evidence codes: EXP inferred from experiment; IAGP association of genotype and phenotype; IDA direct assay; IEP expression pattern; IMP mutant phenotype; ISO sequence orthology; ISS sequence or structural similarity

Pathological processes of the LIVER.

Genes annotated directly (100):
- ABCB4 (ATP binding cassette subfamily B member 4): EXP from CTD PMID:29808285
- ACTA2 (actin alpha 2, smooth muscle): EXP from CTD PMID:11738102
- AFP (alpha fetoprotein): EXP from CTD PMID:16965562
- AHR (aryl hydrocarbon receptor): EXP from CTD PMID:20961953
- ALAD (aminolevulinate dehydratase): EXP from CTD PMID:24631795
- ALDH1A1 (aldehyde dehydrogenase 1 family member A1): EXP from CTD PMID:31651977
- ALDH2 (aldehyde dehydrogenase 2 family member): susceptibility, IAGP PMID:16408483
- ALOX5AP (arachidonate 5-lipoxygenase activating protein): EXP from CTD PMID:19784758
- ALPL (alkaline phosphatase, biomineralization associated): EXP from CTD PMID:19784758
- AMACR (alpha-methylacyl-CoA racemase): EXP from CTD PMID:12512044
- APC (APC regulator of Wnt signaling pathway): EXP from CTD PMID:35362542
- ARG1 (arginase 1): ISO PMID:16872590
- ASAH2 (N-acylsphingosine amidohydrolase 2): EXP from CTD PMID:15946935
- ASS1 (argininosuccinate synthase 1): EXP from CTD PMID:31651977
- ATP7B (ATPase copper transporting beta): EXP from CTD PMID:21364284
- BCL2L1 (BCL2 like 1): EXP from CTD PMID:19784758
- CCK (cholecystokinin): EXP from CTD PMID:19784758
- CCL2 (C-C motif chemokine ligand 2): EXP from CTD PMID:17125873
- CCR1 (C-C motif chemokine receptor 1): EXP from CTD PMID:19784758
- CCR2 (C-C motif chemokine receptor 2): EXP from CTD PMID:12845637
- CD3D (CD3 delta subunit of T-cell receptor complex): EXP from CTD PMID:19784758
- CD79B (CD79b molecule): EXP from CTD PMID:19784758
- CD86 (CD86 molecule): EXP from CTD PMID:19784758
- COL3A1 (collagen type III alpha 1 chain): EXP from CTD PMID:11738102
- CPOX (coproporphyrinogen oxidase): susceptibility, IAGP PMID:7849704
- CRISPLD2 (cysteine rich secretory protein LCCL domain containing 2): EXP from CTD PMID:19784758
- CSF3 (colony stimulating factor 3): EXP from CTD PMID:19429242
- CXCR2 (C-X-C motif chemokine receptor 2): EXP from CTD PMID:35961375
- CYP1A2 (cytochrome P450 family 1 subfamily A member 2): EXP from CTD PMID:12969438
- CYP2E1 (cytochrome P450 family 2 subfamily E member 1): IAGP PMID:20392357; ISO PMID:19352025; ISO PMID:23002367 | treatment, ISO PMID:21425780
- CYP7B1 (cytochrome P450 family 7 subfamily B member 1): EXP from CTD PMID:9802883
- DDAH1 (dimethylarginine dimethylaminohydrolase 1): EXP from CTD PMID:19784758
- DNAJA2 (DnaJ heat shock protein family (Hsp40) member A2): ISO PMID:15270078
- DPYD (dihydropyrimidine dehydrogenase): ISO PMID:10348793
- ENO3 (enolase 3): EXP from CTD PMID:19784758
- FAH (fumarylacetoacetate hydrolase): ISO PMID:7545495
- FAS (Fas cell surface death receptor): treatment, ISO PMID:29852394
- FASLG (Fas ligand): treatment, ISO PMID:29852394
- GABRR2 (gamma-aminobutyric acid type A receptor subunit rho2): EXP from CTD PMID:19784758
- GGT1 (gamma-glutamyltransferase 1): EXP from CTD PMID:19784758
- GLUL (glutamate-ammonia ligase): IEP PMID:31335486 | disease progression, IEP PMID:23362937
- GNG8 (G protein subunit gamma 8): EXP from CTD PMID:19784758
- GPT (glutamic--pyruvic transaminase): EXP from CTD PMID:25455894
- GRK5 (G protein-coupled receptor kinase 5): EXP from CTD PMID:19784758
- GSTP1 (glutathione S-transferase pi 1): susceptibility, IAGP PMID:12297838
- GSTT1 (glutathione S-transferase theta 1): IDA PMID:21968078
- HFE (homeostatic iron regulator): IAGP PMID:30651232
- HK3 (hexokinase 3): EXP from CTD PMID:19784758
- HLA-DOA (major histocompatibility complex, class II, DO alpha): ISO from CTD PMID:19784758
- HLA-DPB1 (major histocompatibility complex, class II, DP beta 1): exacerbates, IEP PMID:28332201
- HMOX1 (heme oxygenase 1): EXP from CTD PMID:16964402
- HPGDS (hematopoietic prostaglandin D synthase): EXP from CTD PMID:19784758
- HSPA1A (heat shock protein family A (Hsp70) member 1A): EXP from CTD PMID:19784758
- IL11 (interleukin 11): EXP from CTD PMID:16964402
- IL1R2 (interleukin 1 receptor type 2): EXP from CTD PMID:19784758
- IL1RAP (interleukin 1 receptor accessory protein): EXP from CTD PMID:19784758
- IL9R (interleukin 9 receptor): EXP from CTD PMID:19784758
- INS (insulin): EXP from CTD PMID:29684222
- ITGB6 (integrin subunit beta 6): EXP from CTD PMID:18221819
- JUP (junction plakoglobin): EXP from CTD PMID:19784758
- KRT18 (keratin 18): severity, IEP PMID:17306787
- LAT (linker for activation of T cells): EXP from CTD PMID:19784758
- LTB4R (leukotriene B4 receptor): EXP from CTD PMID:19784758
- MBL2 (mannose binding lectin 2): IAGP PMID:19467940
- MDM2 (MDM2 proto-oncogene): onset, ISO PMID:14555611
- MMP9 (matrix metallopeptidase 9): EXP from CTD PMID:19784758
- MTHFR (methylenetetrahydrofolate reductase): EXP from CTD PMID:16877991
- MX1 (MX dynamin like GTPase 1): IAGP PMID:28139728
- MYOM1 (myomesin 1): IAGP from ClinVar PMID:25741868
- NFKB1 (nuclear factor kappa B subunit 1): EXP from CTD PMID:15743782
- NOS2 (nitric oxide synthase 2): EXP from CTD PMID:19784758
- NPC1 (NPC intracellular cholesterol transporter 1): EXP from CTD PMID:24901380
- NQO1 (NAD(P)H quinone dehydrogenase 1): EXP from CTD PMID:16610002
- NR1H2 (nuclear receptor subfamily 1 group H member 2): ISO PMID:21815813
- NR1H4 (nuclear receptor subfamily 1 group H member 4): EXP from CTD PMID:22130247
- NRP1 (neuropilin 1): EXP from CTD PMID:19784758
- PRKCSH (PRKCSH beta subunit of glucosidase II): IAGP PMID:12529853
- RAC1 (Rac family small GTPase 1): EXP from CTD PMID:17058265
- RNASE6 (ribonuclease A family member 6): EXP from CTD PMID:19784758
- SC5D (sterol-C5-desaturase): EXP from CTD PMID:12189593
- SCO1 (synthesis of cytochrome C oxidase 1): EXP from CTD PMID:23345593
- SERPINA1 (serpin family A member 1): EXP from CTD PMID:17006946; IAGP PMID:19738092 | susceptibility, IAGP PMID:19961268
- SERPINE1 (serpin family E member 1): EXP from CTD PMID:29684222
- SOCS1 (suppressor of cytokine signaling 1): EXP from CTD PMID:15197228
- SOCS3 (suppressor of cytokine signaling 3): EXP from CTD PMID:19784758
- SOD1 (superoxide dismutase 1): EXP from CTD PMID:17877538
- SORT1 (sortilin 1): EXP from CTD PMID:28453831
- SRSF5 (serine and arginine rich splicing factor 5): EXP from CTD PMID:19784758
- SSU72 (SSU72 homolog, RNA polymerase II CTD phosphatase): ISS from MouseDO
- ST8SIA1 (ST8 alpha-N-acetyl-neuraminide alpha-2,8-sialyltransferase 1): EXP from CTD PMID:19784758
- SULT1E1 (sulfotransferase family 1E member 1): EXP from CTD PMID:25922074
- TGM1 (transglutaminase 1): EXP from CTD PMID:19784758
- THBD (thrombomodulin): IMP PMID:19487933
- TIMP3 (TIMP metallopeptidase inhibitor 3): EXP from CTD PMID:19784758
- TM4SF4 (transmembrane 4 L six family member 4): EXP from CTD PMID:17069928
- TNF (tumor necrosis factor): EXP from CTD PMID:15946935; IAGP PMID:11389006
- TREM1 (triggering receptor expressed on myeloid cells 1): EXP from CTD PMID:12651611
- TRMU (tRNA mitochondrial 2-thiouridylase): ISS from MouseDO
- TXN (thioredoxin): EXP from CTD PMID:16996028
- TYROBP (transmembrane immune signaling adaptor TYROBP): EXP from CTD PMID:12651611

Shown not to apply (1):
- CYP2E1 : no association, IAGP PMID:17950035

Identifier: DOID:409
Synonyms: disorder of liver; hepatic disorder; liver diseases; Liver Dysfunction; Liver Dysfunctions
Parent terms: is a endocrine system disease; is a hepatobiliary disease
Child terms with annotated genes: glycogen storage disease IX (4); tyrosinemia type II (1); polycystic liver disease (12); renal-hepatic-pancreatic dysplasia (4); immunodeficiency 90 (1); hepatic fibrosis (9); liver glycogen storage disease (2); alcohol-associated liver disease (174); craniofaciocardiohepatic syndrome (1); mitochondrial DNA depletion syndrome 6 (1); immunoglobulin light chain amyloidosis (3); COACH syndrome (5); hepatorenal syndrome (5); alveolar echinococcosis (5); alpha 1-antitrypsin deficiency (1); clonorchiasis (4); opisthorchiasis (3); cystic echinococcosis (6); intrahepatic cholestasis (145); hepatitis (330); hepatic vascular disease (80); glycogen storage disease VI (1); liver cirrhosis (1194); Wilson disease (45); hepatopulmonary syndrome (9); Focal Nodular Hyperplasia (7); Pseudo-TORCH Syndrome 2 (1); GROWTH RETARDATION, INTELLECTUAL DEVELOPMENTAL DISORDER, HYPOTONIA, AND HEPATOPATHY (1); INTERSTITIAL LUNG AND LIVER DISEASE (1); Liver Abscess (6); Parasitic Liver Diseases (25); Phosphoenolpyruvate Carboxykinase Deficiency (2); Hepatic Insufficiency (175); Hepatomegaly (158); Hepatic Porphyrias (20); Severe Congenital Liver Disease (1); Liver Neoplasms (5590); Carnitine Palmitoyltransferase II Deficiency, Infantile (1); Trichohepatoneurodevelopmental Syndrome (1); Liver Injury (598); Zellweger syndrome (31); visceral leishmaniasis (36); steatotic liver disease (420); toxocariasis (3)
